Organism: Mus musculus
Source: miEAA, miRBase Seed family mature

microRNAs (1):
mmu-miR-27b-5p

microRNA set: GAGCUUA
